Organism: Canis lupus familiaris
Source: Gene Ontology annotations
Aspect: molecular function
Evidence codes: IEA electronic annotation

Genes annotated directly (1):
- ELAC1: enables, IEA

Further genes annotated to more specific terms (17):
RPP38, RPP30, RPP40, POP7, Canis lupus familiaris (dog) Nuclear RNase P (ENSCAFG00000027967.2, ENSCAFG00845008932.1), Canis lupus familiaris (dog) Nuclear RNase P (ENSCAFG00000047221.2, ENSCAFG00030006601.1, ENSCAFG00040020513.1, ENSCAFG00845009468.1), TSEN2, Canis lupus familiaris (dog) Nuclear RNase P (ENSCAFG00000027680.3, ENSCAFG00030012940.1, ENSCAFG00040020451.1, ENSCAFG00845026457.1), RPP25, PRORP, ELAC2, TSEN34, POP1, Canis lupus familiaris (dog) Nuclear RNase P (ENSCAFG00000028119.2, ENSCAFG00030001406.1, ENSCAFG00040000415.1, ENSCAFG00845018452.1), POP5, Canis lupus familiaris (dog) Nuclear RNase P (ENSCAFG00000051571.1, ENSCAFG00030008943.1, ENSCAFG00040008957.1, ENSCAFG00845021682.1), RPPH1

GO term: tRNA-specific ribonuclease activity
Catalysis of the hydrolysis of phosphodiester bonds in tRNA molecules.
Identifier: GO:0004549
Synonyms: tRNA-specific RNase activity
Parent terms: is a RNA nuclease activity; is a catalytic activity, acting on a tRNA
Child terms with annotated genes: tRNA-intron lyase activity (2); ribonuclease P activity (14); 3'-tRNA processing endoribonuclease activity (2)
